Organism: Homo sapiens
Source: miEAA, miRTarBase mature

microRNAs (2):
- hsa-miR-197-3p
- hsa-miR-99a-5p

microRNA set: SUDS3
